Organism: Mus musculus
Source: MSigDB 2026.2.Mm, Mammalian Phenotype Ontology

Members (6):
Ccbe1, Ing5, Mcm3, Jarid2, Cpeb4, Ikzf1

Gene set: MP_DECREASED_FETAL_DERIVED_DEFINITIVE_ERYTHROCYTE_CELL_NUMBER
reduced number of fetal liver derived enucleated erythrocytes, which mature in macrophage islands within the liver, enucleate, and then enter the bloodstream; these resemble adult erythrocytes in that they are small (3- to 6- times smaller than primitive erythrocytes) and produce adult hemoglobins
Exact source: MP:0011243
